# actin filament-based process

Organism: Arabidopsis thaliana
Source: Gene Ontology annotations
Aspect: biological process
Evidence codes: IEA electronic annotation; TAS traceable author statement

Any cellular process that depends upon or alters the actin cytoskeleton, that part of the cytoskeleton comprising actin filaments and their associated proteins.

Genes annotated directly (6):
- AT3G18060 (transducin family protein / WD-40 repeat family protein): involved in, IEA
- ARP2 (actin related protein 2): acts upstream of or within, TAS PMID:10561069
- ARP8 (actin-related protein 8): acts upstream of or within, TAS PMID:11891255
- ARP5 (actin-related protein 5): acts upstream of or within, TAS PMID:11891255 | involved in, IEA
- ARP6 (actin-related protein 6): acts upstream of or within, TAS PMID:11891255 | involved in, IEA
- AT2G01330 (nucleotide binding protein): involved in, IEA

Further genes annotated to more specific terms (124):
ABIL1, ADF1, ADF10, ADF11, ADF2, ADF3, ADF4, ADF5, ADF6, ADF7, ADF8, ADF9, AFH1, AFH14, AGD1, AGD2, AGD4, ARAC1, ARAC5, ARAC9, ARO1, ARPC1A, ARPC1B, arpc2b, ARPC3,
ARPC4, AT1G59910, AT1G64500, AT2G04750, AT2G25050, AT2G34150, AT2G40820, AT2G43800, AT3G05470, AT3G07540, AT3G25493, AT3G32400, AT3G45990, AT3G56480, AT5G07650, AT5G07740, AT5G07760, AT5G07770, AT5G20610, AT5G48360, AT5G48460, AT5G55400, AT5G58160, AT5G65274, ATM1,
ATM2, BRK1, CAP1, CHUP1, CPA, CPB, CRK, DIS1, DIS2, FH15B, FH19, FH21B, FH3, FH4, Fh5, FH6, FH8, FIM1, FIM5, GEX2, GRL, JAC1, KAC1, KAC2, MYA1,
MYA2, PFN2, PIR121, PLIM2a, PLIM2b, PLIM2c, PMI1, PRF1, PRF3, PRF5, RAC10, RAC2, RAC3, RAC6, RHD3, ROP1, ROP10, ROP2, ROP9, SCAB1, SCAR2, SCAR4, SFC, VAB1, VAB2,
VAB3, VIIIA, VIIIB, VLN1, VLN2, VLN3, VLN4, VLN5, WAVE2, WAVE5, WLIM1, WLIM2a, WLIM2b, XI-I, XIA, XIB, XIC, XID, XIE, XIF, XIG, XIH, XIJ, XIK

Identifier: GO:0030029
Parent terms: is a cellular process
Child terms with annotated genes: actin cytoskeleton organization (123); actin filament-based movement (21); actin filament severing (4)
